Set: regulation of cholesterol metabolic process
Species: Homo sapiens
Database: Harmonizome dataset GO Biological Process Annotations 2023
Description: Any process that modulates the rate, frequency, or extent of cholesterol metabolism, the chemical reactions and pathways involving cholesterol, cholest-5-en-3 beta-ol, the principal sterol of vertebrates and the precursor of many steroids, including bile acids and steroid hormones. (Gene Ontology, GO_0090181)
Link: http://amigo.geneontology.org/amigo/term/GO_0090181
Set type: biological process
Association: gene-biological process associations from curated gene annotations
Measurement: association by literature curation

Genes (24):
- ABCG1 (ATP binding cassette subfamily G member 1)
- SEC14L2 (SEC14 like lipid binding 2)
- ERLIN2 (ER lipid raft associated 2)
- ARV1 (ARV1 fatty acid homeostasis modulator)
- MBTPS2 (membrane bound transcription factor peptidase, site 2)
- GNB3 (G protein subunit beta 3)
- APOE (apolipoprotein E)
- FMO5 (flavin containing dimethylaniline monoxygenase 5)
- NR1H4 (nuclear receptor subfamily 1 group H member 4)
- APOA1 (apolipoprotein A1)
- EPHX2 (epoxide hydrolase 2)
- ABCA2 (ATP binding cassette subfamily A member 2)
- ACADL (acyl-CoA dehydrogenase long chain)
- STARD4 (StAR related lipid transfer domain containing 4)
- LDLRAP1 (low density lipoprotein receptor adaptor protein 1)
- DGKQ (diacylglycerol kinase theta)
- MBTPS1 (membrane bound transcription factor peptidase, site 1)
- CES1 (carboxylesterase 1)
- AQP8 (aquaporin 8)
- ERLIN1 (ER lipid raft associated 1)
- ACADVL (acyl-CoA dehydrogenase very long chain)
- TTC39B (tetratricopeptide repeat domain 39B)
- LPCAT3 (lysophosphatidylcholine acyltransferase 3)
- SH2D2A (SH2 domain containing 2A)
